Organism: Drosophila melanogaster
Source: Alliance of Genome Resources disease annotations
Evidence codes: IEA electronic annotation

Associated genes (2):
- salr (spalt-related): implicated via orthology, IEA based on SALL4 (Hsa)
- salm (spalt major): implicated via orthology, IEA based on SALL4 (Hsa)

Disease: Holt-Oram syndrome
A syndrome characterized by congenital anomalies located in heart and located in upper limb.
Identifier: DOID:0060468
Synonyms: atriodigital dysplasia; Atrio-Digital Syndrome; Cardiac-Limb Syndrome; Cervico-Oculo-Acoustic Syndrome; CervicoOculoAcoustic Syndrome; Heart-hand syndrome
Parent terms: is a autosomal dominant disease; is a congenital heart disease; is a atrial heart septal defect; is a syndrome; is a Congenital Upper Extremity Deformities; is a Multiple Abnormalities; is a Lower Extremity Deformities, Congenital
